GO term: apoptotic process involved in luteolysis
Species: Gallus gallus
Database: Gene Ontology annotations
Description: The apoptotic process that contributes to luteolysis.
Identifier: GO:0061364
Synonyms: structural luteolysis
Parent terms: is a apoptotic process involved in development; part of luteolysis
Aspect: biological process
Evidence codes: IEA electronic annotation

Genes annotated directly (2):
- SLIT2 (slit guidance ligand 2): involved in, IEA
- SLIT3 (slit guidance ligand 3): involved in, IEA
